microRNA set: FAM195A
Species: Homo sapiens
Database: miEAA, NPInter mature

microRNAs (16):
- hsa-miR-18a-3p
- hsa-miR-18b-5p
- hsa-miR-19b-1-5p
- hsa-miR-205-5p
- hsa-miR-212-5p
- hsa-miR-302a-3p
- hsa-miR-324-3p
- hsa-miR-331-3p
- hsa-miR-3666
- hsa-miR-372-3p
- hsa-miR-373-3p
- hsa-miR-4735-5p
- hsa-miR-490-3p
- hsa-miR-520d-5p
- hsa-miR-744-3p
- hsa-miR-760
